Organism: Homo sapiens
Source: miEAA, GO Annotations indirect mature

microRNAs (33):
hsa-miR-186-3p, hsa-miR-6778-3p, hsa-miR-142-5p, hsa-miR-3190-5p, hsa-miR-7-2-3p, hsa-miR-548av-3p, hsa-miR-3926, hsa-miR-5089-5p, hsa-miR-640, hsa-miR-3065-5p, hsa-miR-619-5p, hsa-miR-378a-5p, hsa-miR-6765-3p, hsa-miR-125a-3p, hsa-miR-6804-3p, hsa-miR-3130-3p, hsa-miR-5590-3p, hsa-miR-340-5p, hsa-miR-5589-5p, hsa-miR-3692-5p, hsa-miR-7-1-3p, hsa-miR-6821-3p, hsa-miR-3934-5p, hsa-miR-150-5p, hsa-miR-6506-5p,
hsa-miR-4731-5p, hsa-miR-501-5p, hsa-miR-548s, hsa-miR-1224-3p, hsa-miR-500a-3p, hsa-miR-764, hsa-miR-500a-5p, hsa-miR-6790-3p

microRNA set: negative regulation of somatostatin secretion (GO:0090275)
